Transcription factor: Dpep2 (dipeptidase 2) (part 2 of 2)
Species: Mus musculus
Database: TFLink, small- and large-scale evidence

Targets, continued:
Nr2f1, Timm9, Adipor1, Sumo1, Ddr1, Zfp93, Orc3, Fth1, Xpo1, Nol4l, Plxnc1, Bloc1s4, Spmap2l, Rilp, Mtnd5, Csf1, Ubiad1, Adam10, Kctd5, Rundc3a, Pon2, Wdfy1, Rbm48, Arhgap12, Ccdc59,
Fzd2, Zfp46, Ndufc1, Akt2, Frs2, Rassf2, Taf1b, Arid3c, Luc7l, Ing5, Dgat1, Pex12, Sox4, Anp32a, Akap8l, Als2, Ap2b1, Pcca, Tpm1, Nif3l1, Blvra, Mcm3ap, Ppil3, Lsm12, Nbl1,
Abcd3, Zfp994, Atp6v1b2, Efcab7, Ltn1, C2cd3, Exoc7, Plekhg4, Aamp, Sirt3, Tbrg1, Dtnb, Akap5, Mmp2, Pex13, Phldb1, Niban2, R3hcc1, Rhov, Gm37988, Eif2b1, Slc16a3, Pank3, Shb, 2410002F23Rik,
Taf5, Lhx3, Wsb1, Tulp1, Pitx3, Larp6, Tent4b, Itgb3, Prpsap1, Skp1, Prdm9, Zc3h13, Ablim1, Ier3ip1, Id3, Zfp60, Samd14, Txn1, Pole4, Acp6, Plekhb1, Sec63, Cep57l1, Trmt2a, Mrps28,
Mrps27, Csnk1a1, Nol7, Wdtc1, Zfp9, Dmac1, Gng3, Rev3l, Plcb2, Zfp784, Fgf16, Neurog1, Ssna1, Nsl1, Fxr2, Plcb4, Lrrc42, Malsu1, H2bc27, Ostm1, Tuba1a, Abcc5, Rnf19b, 4930558K02Rik, Frg2f1,
Gls2, Edc4, Rbpjl, Grcc10, Csnk1g2, Ube2g2, Nudt19, Snrk, Caap1, Glrx3, Wnt5a, Abl1, Gga1, Yeats4, Gcnt2, Mxd1, Tgfbr3, Polr3b, Atp6v1e1, Usp13, Creb1, Grik3, Tmem115, Cpsf1, Dcaf5,
Fbln2, Rarb, Yars2, Crls1, Emg1, Sgo2b, Ppfia1, Lad1, Zbtb4, Nr1h3, Tmem121b, Pabpc4, Dffa, Grid2ip, Wnt6, Klhdc8b, Meak7, Dhx16, Tubgcp2, Klf2, Elf2, Stk25, Cdh24, Adgrv1, Prdm10,
Osbpl8, Gnai2, Kdm3b, H2-DMb1, Apoe, Myl9, Vipas39, Vdac1, Lhb, Tnfrsf25, Tpr, Syne3, Adprs, Gpam, Rbm17, Mrps18b, Ncln, Ppargc1b, Sox1, Pcdh7, Slfn9, Sfxn2, Galnt7, Adcy5, Pprc1,
Cnn3, Rp2, Gpcpd1, Cbx1, Krt18, Atxn2l, Vcl, Cmtr1, Ift46, Zdhhc2, Acp2, Gpx1, Leng8, Rnf6, Col26a1, Pcbp4, Ttc14, Dmap1, Mrps33, Itgb3bp, Cxxc5, Tomm40, Crot, Entpd6, Fen1,
Naa38, Adgrl1, Lhcgr, Pex7, A730049H05Rik, Rfx3, Caprin2, Aff1, Dpm2, Hoxb3, Zfp777, Tspan14, Atg16l2, Ppp1r11, Prkab1, Snapc5, Gm7008, Noc2l, Gpsm3, Nav1, Armc10, Bms1, Lsp1, Ociad1, Nploc4,
Cipc, Smurf2, Nipsnap2, Mfn1, Ints14, Pafah1b1, Kmt2b, Hmgn1, Casp8ap2, Zfp689, B3galt4, Wiz, Etfb, Hmgb1, Lbx1, Rnf215, Zfp62, Prkar2b, Arf3, Tmem94, Trim24, A930033H14Rik, Boll, Itpr1, Rps2,
Ncbp3, Sez6, Phlda1, Socs3, Mkrn3, Calm3, Aplf, Hoxc9, Osr2, Fkbp15, Phip, Agk, Gm20695, Dusp4, Ncbp2, Hsph1, Pik3r3, Mmachc, Elmo1, Mylip, Cenpo, Zhx1, Slc39a10, Slc35a3, Tle1,
Adipor2, Vps35l, Cnot10, Pnpt1, Ppih, Cdnf, Zfp950, Pex1, Vma22, H1f4, Nqo2, Rnf167, Tbx20, C1d, Ptp4a2, Hacd3, Atp6v1f, Zfp580, Inafm2, Lsm6, Armc1, Thap11, Ccdc107, Sdf4, Hes1,
Zfp455, Socs2, Tmem223, Zfc3h1, Hmx2, Ralgapa1, Mical2, Ryr2, Ppp4r3a, Arhgef1, Zfp661, Nasp, Grhl2, Gmfb, Nprl2, Senp5, Ttc9c, Tyw3, Ppp1r15b, Ago3, Ino80, Mdc1, Chst11, Rpl37, Ccdc62,
Gm10720, Nr2e1, Thrap3, Zfp74, Arhgef16, Anln, Slit2, Lhx5, Mafa, Nos1, Epb41, Syn1, Lmo2, Hyls1, Cdk4, Psmd4, Vamp4, Htra2, Sh3bp1, Elp2, Ogdhl, Mkks, Nosip, Cox18, Eloc,
Gm17349, Hpf1, Slc25a30, H2ac12, Fam222b, Akirin2, Smarcd2, Nmnat2, Tex19.1, BC034090, G3bp1, Zfp568, St8sia3, Pgap2, Txnrd1, Npr1, Tas1r1, G0s2, Uspl1, Efhb, Fcf1, Mrps2, Lrrc20, Tmem164, Zscan22,
Pde1b, Ppm1f, Chmp1a, Qdpr, Gtf2ird1, Cops7a, Tbc1d22a, Yars1, Sdhaf2, Gpr153, Pls3, Mrps18c, Pmp22, Pih1d2, Siral2, Uchl5, Gpr108, Shisa5, Rhot2, Snrnp25, Smc3, Dsn1, Ogfod1, Fam117b, 4833439L19Rik,
Drg1, H2-Eb2, Pdp1, Nr5a1, Arid2, Wfdc10, Tcam1, Gria2, Wdr74, Tspoap1, Zswim1, Trap1, Psmd8, Atxn2, Jak2, Rad54b, Patz1, Gm9925, Ca10, Cfap206, Snrpa1, Lrp2, Rbm45, Nemp2, Ppp1r13l,
Epb41l2, Ass1, Lrrc49, Dgcr8, Anapc10, Nob1, Snx5, Kctd3, 4930519P11Rik, B2m, Sigirr, Ndrg3, Nrg4, Asxl2, Cpped1, Rbpms, Actr10, Smarcd1, Dnttip2, Nol12, Rtkn2, Ankmy2, Tns2, Cep104, Sfmbt1,
Prrt2, Nudt17, Trp53rka, H2bc4, Vsig10, Mnt, Lrrc57, Dpm3, Dnajc6, Mtdh, Hdac5, Plxdc2, Chsy3, Rbbp9, Galk2, Garre1, Arhgef7, Slitrk5, Prickle2, Ifrd2, Sec11c, Iqsec3, Atf6, Rad17, Kansl1,
Klhdc2, Myl6b, Dvl2, Mobp, Slirp, Rpl28, Tmem258, Ckap5, Fut9, Gfm1, Naa25, Wdr38, Tle6, Vdac3, Klhl20, Pigb, Rad50, Med19, Pfkfb2, Rogdi, Pex11b, Msx1, Clpb, Eif1ad, Plaa,
Endov, Ppp2r5d, Rgma, Znrf1, Ppil2, Sgms2, Mex3b, Mitf, Parp4, Ncam1, Homer3, Edem2, Mff, Gm10718, Rbm25, Utp11, Rad54l2, Cnnm1, Zfp619, Cfap157, Abcd4, Ankrd40, Osbpl5, Tsen15, Dmrt3,
Ccdc28b, Inha, Mad1l1, Atp5f1d, Kctd17, Cdk6, Ppat, Cabin1, Pla2g5, Tsga10, Tead3, Arid3b, Capza1, Dedd, Rnf130, Ccnd1, St3gal4, Dhps, Tfg, Sema6b, Tmem140, Polk, Ints9, Rpl12, Sigmar1,
Fbxo10, Msl1, Tram1, Ahdc1, Polr3a, Arl15, Slc30a2, Oas1h, Meiosin, Ap4b1, Mak16, Ptov1, Brca2, Vps28, Chchd2, Sugp1, Fbxw2, Zfp609, Pde4a, Coxfa4, Gata3os, Prpf40a, Cttnbp2, Slc29a1, Pole2,
Tti2, Trdmt1, Nedd8, Lrrc59, Msh4, Nol6, Rreb1, Htr5a, Cwc25, Dysf, Cox16, Mkln1, Pygo2, Sema6a, Lrrc8d, Ipo13, Cyb561, E2f7, Foxa2, Saal1, Kif2c, Socs4, Pex3, Vps13b, Rpl36a,
Lef1, Cul3, Ano6, Ubald1, Mpc2, H2ac4, Prkg1, Tcf7l2, Odad3, Nfxl1, Plec, Wars1, Pou5f1, Snrnp40, Rock2, Myl12a, T, Rgs8, Nelfb, Ctdsp2, Ddx49, Sfn, Pet117, Nsun5, Limd2,
Tada2a, Setd5, Coil, Ptgr3, Rtn4, Plagl1, Cilk1, Rfx2, Hnrnpab, Snurf, Fdxacb1, Ndufs3, Sh2d5, Ptms, Fbxo11, Cdk8, Slc30a3, Gad1, Slc35b2, Bad, Pip4k2b, Lhx4, Afg1l, G2e3, Cacng1,
Ppp1r12a, Sergef, Mterf4, Rab29, Ero1a, Adat1, Pgap6, Lrrc4b, Kcnq4, Mroh8, Zfp747, Rasgef1b, Emp1, Trpm4, Btn2a2, L3mbtl3, Top3b, Actr3, Braf, Trpc4ap, Ulk2, Scly, Smarcc1, Napg, Rnf141,
Zc3h7a, 2210016L21Rik, Otx1, Nf1, Zcchc8, Zcchc2, Zfp65, Ap1g1, Tfrc, Magi2, Mbtps1, S100a4, Myrf, Osbpl1a, Tial1, Hus1, Zfp87, Eed, Actb, Zfp882, Rpn2, Rimkla, Dnah6, Bacc1, Bcl7a,
Hnrnpl, Mrnip, Ube2v2, Ttc19, Klhl12, Vrtn, Cenpl, Stx18, Trp53bp2, Fam149b, Phactr4, Rnf44, Sgf29, Pcnx4, Ccnf, Tnfaip1, Fbxw11, Mast2, Cdipt, Sec22b, Cert1, Brwd1, Pnrc1, Bnc2, Tceanc2,
Trim9, Crb1, Per1, Foxk1, Ndufa12, Mpped2, Kmt2a, Znhit1, Rpl7, H2ac11, Adpgk, Fgd4, Ctu1, Smg7, Atad1, Klhdc4, Aplp1, Tmem161a, Hes5, Csrp1, Gtpbp10, Shisa8, Tedc2, Zfp691, Pip4p2,
Otop1, Gdf6, Ppp1r10, Zfp113, Pitx1, Snhg16, Ubb, Ust, Wdr6, St6gal1, Arhgap9, Lemd3, Rxylt1, Gm10722, Trp53, Cdk5rap3, Stard13, Ubc, Cbll1, Ttll4, Rarg, Cimip2a, Ptpn13, Efnb2, Ppox,
Cnih4, Gm17535, Denr, Dffb, Bub1b, Zbed6, Fgf11, Tuba4a, Tmem79, Sfmbt2, Dnajc4, Zfyve1, Entrep3, Zfp536, Zfp664, Sema4c, Ptprd, Cox15, Fscn1, Rnf150, Chka, Dmac2l, Gm11168, Tra2a, Slc35d3,
Erbb2, Mrap2, Nr3c2, Fgf5, Cd2ap, Fgf10, Gemin4, Ppp1r8, Ttll11, Hoxc13, Depdc7, Fgfr1, C2cd5, Mrps5, Agfg1, Elovl6, Cdt1, Naa60, Itsn2, Sarm1, Mif4gd, Cirbp, Edem3, Hnrnpr, Skor1,
Gpc6, Mapk11, D8Ertd738e, Odad4, Prpf6, Prkcg, Tmem179b, Gpatch4, Kalrn, Opn3, Polr2m, Cav1, Pdia5, H2bc18, Hoxb7, Bmp6, Hccs, Marchf8, Alpl, Sf3b2, Selenot, Sdc2, Trim28, Ss18, Ubxn1,
Cherp, Rdh10, Gm10715, Txlna, Canx, Phospho1, Cdk13, Ints1, Pex14, Fbxl19, Parp12, Copz1, Tmem43, Arap2, Dhx32, Cops7b, Sel1l, Rdh14, Rpia, Htr1f, Ywhae, Fancd2os, Flt1, Lrrc14, Cnot1,
Cycs, Trabd2b, Cpne9, Uck2, Ppia, Nkx2-2, Fev, Kras, Aurkaip1, E030030I06Rik, Ighv1-67, Fry, Fra10ac1, Gm20422, L2hgdh, Cpsf6, H2bc12, Btbd8, Sass6, Dtwd1, Phf12, Hspa1l, Rbck1, Palm, Gpr156,
Catspere2, Adck1, Zbtb45, Sh3bp5, Trim2, Zfp1006, Gdi1, Mrpl51, Rnf123, Ldb1, Siah2, Dmtf1, Rims2, Cacng2, Fgf12, Adamtsl5, Lhx1, Lmln, Etv1, Zbtb8b, Faf2, Gm6034, Ufd1, Hdac7, Camk2n1,
Zfp367, Abr, Nxf1, Pfkm, Synm, Prdm5, Hacl2, Ccdc126, Mccc1, Auh, Mtnd2, Rnf43, Pdgfra, Dusp12, Foxg1, Birc6, Cyren, Ifnar2, Brca1, Pdia3, Usp10, Cfap251, Hmga2, Zfp575, Fam171b,
Rpgrip1l, Efcc1, Tmem106b, Sumo3, Scaf4, Rap1gap, Gtf2a2, Hs3st5, Tmem106a, Polr2j, Smg8, Carf, Selenof, Anapc2, Hdac11, Sirt1, Fasn, Foxc2, Coq2, Dclk2, Icmt, Scaf8, Klhl2, Mipep, Trim41,
Abi1, Rabep1, Neurl2, Rev1, Gga3, Slc9a8, Alkbh5, Kif13b, Cnnm4, Cacnb4, Cyp4x1, Gnl1, Adam22, Slc30a5, Zfp174, Pik3c2b, Fam184a, Eif5b, Bbc3, Bmp7, Pold1, Ikbke, Trim39, Asl, Gprin1,
Bfar, H2bc21, Acsf3, Zfp354a, Tfb2m, Pltp, Pan3, Slc6a21, Unk, Rpl37a, Rwdd4a, Sufu, Slc39a6, Ankrd29, Klf16, Rpl22l1, Trim6, Kansl3, Nuf2, Adck2, Cep128, Phf23, Hscb, Vwa8, Commd9,
Ctdsp1, Vrk1, Tusc3, Dbnl, Sema5b, Slc25a12, Cnpy1, Fam241a, Maip1, Tarbp2, Unc5b, E2f6, Ptges3, Clcn7, Kdelr2, Farsa, Rttn, Atxn7l2, Prdx6, Ebag9, Rex1bd, Lrwd1, Ptp4a1, Vpreb1a, Top2a,
Zfp563, Tmem63c, Oaf, Mfsd2b, Chrnb2, Ppp1r12b, Kcnip3, Pms1, Dhx15, Zfp655, Exoc4, Ap4e1, Grm3, Xntrpc, Cbx8, Coa5, Nrep, Lgals3, Exd1, Cfap44, Mtmr9, Mrpl34, Gfra1, Bhlhe40, Uqcc1,
Mcu, Haspin, Ttc39d, Cntn2, Zmynd8, Plcb1, Alg9, Gm5468, Srsf7, Tut7, Elf1, Accs, Plcg2, Hsp90ab1, Cdca2, S100pbp, Slc4a2, Adgrl3, Wee1, Tmem132b, Slc39a7, Mapre2, Thsd7a, Zfp346, Gtpbp4,
Eid2b, Tatdn3, Agtpbp1, Git2, Grip1, Adm, Irf5, AU041133, Palld, Pkp2, H2az1, Dcph1, Rptor, Epo, Crebzf, Snx27, Chchd4, Set, 4930402K13Rik, Pdgfc, Hoxb5, Tnrc6c, Adgra2, Snapc2, Eef1b2,
Lingo2, Psmd2, Snu13, Pate2, Rsrc1, Pafah1b2, Vax2, Invs, Rab3gap2, Herc2, Aptx, Etl4, Stat5b, Cep290, Tbata, Cyfip1, Ppp2r3d, Pdlim5, Map3k12, Dhh, Fcor, Ncstn, Polr1f, Efna5, Zfp398,
Gsc, Chsy1, Tspan9, Runx2, Utp14b, Mns1, Spic, Ddx1, Zfp771, Tpbgl, Cntnap2, Espn, Bcorl1, Nebl, Nxph3, Zfr, Polr1c, Zcchc7, Dux, Plin3, Sirt2, Gmeb2, Vgll3, Myo10, Nbeal1,
Acad8, Utp20, Fkbp1a, Golm1, Zmynd11, Zfp710, Ahsa1, Cblc, Nr2f2, Trappc3, Mapre1, C1ql4, Banp, Cav2, Tnfsf9, Mta2, Bmp2, Ncapd2, Sgk3, Kcnj4, Plch2, Satb2, Chtop, Tbr1, Manbal,
Prdm4, Trmt10a, Hoxb4, Sall4, Dhrs9, Cage1, Tmem51, Chpf, Gpr63, Akt1, Kpna1, Rab33b, Csgalnact1, Nectin2, Gfus, Clasp1, Slc35b4, Fads2, Kiaa0100, Syt9, Htr1b, Slc16a6, Ifrd1, Ndor1, Aimp1,
Mrpl42, Ak4, Rras2, Vamp1, Iah1, Nol9, Lrrc27, Pcdhgb5, Abcc1, Slc25a25, Bub3, Helz, Vcpkmt, Sorbs2, Masp1, Actr2, B9d1, Gtf3c3, Srsf10, Foxf1, Gm28047, Cdo1, Rap1b, Klhl36, Prrx2,
Calcrl, Spag1, Zfp384, Tab1, Plod2, Ntng2, Thoc1, Zrsr2-ps1, Psmb9, Spout1, Trappc11, Wls, Bdnf, Gm5089, Pecam1, Chrna9, Rab2b, Rbpj, Sin3b, E2f2, Gmpr2, Pax6, Six1, Mfsd2a, Speg,
Top2b, Kbtbd7, Arid4a, Hoxb8, 1810024B03Rik, Cul9, Adra2b, Dgkz, Cachd1, Cyp24a1, Foxj2, Aco2, Sfi1, Cep85, 2310057M21Rik, Rnf187, Cd55, Sra1, Mlf2, Aldh1a3, Luc7l3, Ccdc71, Sirpa, Dcp2, Gspt1,
Tob2, Cpap, Etv4, Nit1, BC035947, Tlcd1, Haus1, Nr2c2, Rprd2, Rps27, Zfp770, Gata3, Ube2e1, Igf1, Ets1, Nabp2, Snrpd1, Prdx2, Faap20, R3hdm1, Sdha, Thbs3, Ssc4d, Hoxb13, Tbc1d15,
Aar2, Cdx2, Arid4b, Ppid, Pkdcc, Atn1, Lmx1a, Ccdc30, Dhrs13, Mplkip, Psmc1, Ift74, Nnat, Hint3, 9430015G10Rik, Dnajb14, Pigq, Stag1, Npnt, Arhgef15, Cenpt, Fbxo48, Grb10, Lxn, Adam15,
Unc5a, Ankfy1, Cutc, Pomt1, Cep95, Snx15, Cept1, Megf11, St8sia2, Slc38a1, Baz1a, Mafb, Ice1, Pdcd2, Map2k6, Nipsnap1, Rps23rg1, Tm9sf2, Rusc1, Mlec, Epb41l5, Cdkn1a, Zfp36, Aox3, Ptprf,
Hsd3b7, Ubap2, Adgra1, Otud7a, Gm20715, Rdh13, Rhno1, Cdc37, Dnaja2, Chchd5, Inpp4b, Ccdc171, Mmgt2, Bend3, Ndufs7, Otud7b, Antkmt, Coq8a, Cep350, Rsl24d1, Kbtbd4, Mrpl39, Rpl6, Midn, Camk1d,
Cd80, Ttc4, Mrm2, Sdk1, Fyn, Insyn1, Ehd2, Bglap3, Ppp2r5b, Smim8, Phf1, Dync2li1, Rnf20, Epc1, Tmem116, Hmgn2, Elob, Rdm1, Itgbl1, Catsper2, Mettl18, Hoxc8, Fam89b, Hmbox1, Adprm,
Ciao3, Skap2, Meis2, Rgs17, H2ac7, Dennd1a, Smo, Slc18b1, Zfp280d, Tsc1, Vax1, Cbarp, Kdg4, Tns1, Gpalpp1, Tpcn1, Zfp629, Tmem59, Faah, Osbpl10, Syp, Snx24, Dcun1d2, Cpeb3, Dsg2,
Mettl23, Psmg1, Cacng6, Slc35g1, Fbxo34, Scfd1, Disp3, Mapk1, Map2, Wnt8a, Acvr1b, Zfp180, Mrpl13, Pcdh1, Cdc45, Sphk2, Hnrnph3, Slc31a1, Coq3, Arhgef5, Slc66a3, Utp25, Snx10, Bola1, Rprd1b,
Usp16, Rft1, Pcbp2, Tgfb1i1, Pxylp1, Txnl1, Sos1, Vstm2b, Tmem132c, Wdr70, Myo18a, Nck1, Ssb, Asxl3, Fhip2b, Tax1bp1, Letmd1, Nutf2, Thy1, Tbc1d13, Cbx4, Oxr1, Galnt16, Ddx39a, Trmt112,
Slc35e2, Lypla1, Stmn2, Bud23, Ptrhd1, Ccdc136, Mmp16, Hsp90b1, Nme1, Ppme1, Zfp658, Smpd4, Hs2st1, Nup54, Slc25a22, Tuba1c, Rps27a, Plxna4, Tap2, Gabbr2, Mblac2, Urgcp, Selenon, Carmil1, Slc25a29,
Trmu, Odad1, Tbck, Fosl2, Nop14, Cmc2, Atosa, Wapl, Camk2n2, Ptpn21, Adamts2, Fkbp6, Cyb5d1, Zfp825, Rgl2, Cox10, Get1, Nhsl2, Tsc2, Ccnb1ip1, Fmc1, Ash1l, Elmod1, Kifc1, Ap1ar,
Sec24a, Nedd4, H1f1, Dimt1, Mttp, Drgx, Cdk5, Cacna1a, Tmco1, Neurog3, Spint1, Espl1, Wdr26, Clstn2, Dus1l, Arhgef19, Cul4a, Ccdc85a, Pcdh9, Tob1, Rdh5, Dusp1, Btbd19, Fam133b, Tiparp,
Hemk2, Rfx1, Pax2, Gm10549, Xrn1, Setd2, Blm, Rnf135, Gfm2, Pip5k1b, Amdhd2, Nbas, Mtf2, Stard7, Nmbr, Romo1, Itgb1, Brpf3, Ptpra, Srp72, Shisa3, Tma16, Tal1, Pcdhb21, Gja4,
Hbp1, Sucla2, Vcpip1, Mrps18a, Ranbp10, Rpl18, Ca11, Golga3, Zbtb35, H2ac22, Dynlt4, Tcea2, Zfp786, Kcnk12, Dnajb9, Abca3, Zfp738, Scd1, U2af1, Emc7, Pou4f3, Mrpl3, Synrg, Dapk3, Ttc9,
Senp1, Ccn3, Slc25a4, Kat6b, Mapkap1, Camk2b, Mcm6, Filip1, Bzw2, Fam227b, Ndufb5, Ap3s1, Ccdc82, Sdhc, Ddx23, Pip4k2a, Insr, BC051142, Paics, Pou3f3, Plpp5, Trmt13, Zfp189, Surf1, Tnrc6b,
Mroh2a, Slc6a7, Rnf220, Mtco2, Gm9958, Adamts1, Ercc1, Glis2, Dpy19l4, Ptcd1, Idua, Blcap, Dab2, Syt7, Arhgef12, Eps15, Eif4h, Klhl26, Rac1, Cpsf4l, Srd5a2, Ythdf3, Megf6, Mrpl50, Ncapg,
Fgfr3, Cip2a, Hoxb6, Mycn, Zfp90, Zfp521, Azi2, Foxp1, Cyb5r1, Rnf216, Anks3, Cln6, Usp34, Foxm1, Kdm1a, Irx5, Dyrk1b, Zfp748, Cobll1, Csnk1d, Imp4, Cacna1d, Rfc4, Tsku, Tmem101,
Lrp8, Arl3, Tkt, Gm43552, Dnai2, Ufl1, Apc, Smim11, Sorcs2, Arel1, Irx3, Suclg1, Kat8, Haus2, Zfp740, Pls1, Nfyb, Snupn, Taok2, Rpl21, Crygn, Arv1, Zcchc10, Npy2r, Chordc1,
Wnk1, Cdc42bpb, Mtx3, Pitx2, P4ha2, Ocln, Prkacb, Ccbe1, Gtf2h4, Dab1, Spred3, Pde4d, Igsf9, Tmem127, 1110004F10Rik, Mapk1ip1l, Mgat1, Ubxn7, Zcchc3, Acacb, Mrtfa, Zfp560, Sema3a, Cdv3, Mpz,
Slc2a1, Nrxn1, Commd1, Hadha, Ehbp1, Eef2k, Dbr1, Stx4a, Smad3, Polr2d, Zfp628, Lclat1, Ist1, Mcf2l, Csnk2a2, Nek4, Them6, Serpinb9, Rbm42, Twist1, H2bc7, 3110001I22Rik, Tpgs2, Samd4, Atp6v1g2,
Mtr, Dnph1, Gm29394, Lmo7, Ywhag, Ssmem1, Rfng, Zmpste24, Lmna, Nup133, Fndc3a, Anks1b, Sox12, Shpk, Zfp105, Tbx18, Ost4, Guf1, Fastkd1, Dst, Sar1b, Elavl3, Tra2b, Flywch1, Gmeb1,
Marveld2, Wdr90, Mtg2, Dna2, Tapbp, Cln8, Ercc5, Fam185a, Atf7, Hepacam2, Lztr1, Adam33, Ltbp2, Pagr1a, Trpc3, Fap, Zfp41, Tmem54, Sema3c, Anapc11, Yy1, Gm42878, Wipf1, Cnst, Cnr1,
Scaf11, Ccdc191, Acot13, Snrpd3, Clcn6, Sox21, Cd2bp2, Smim30, Zfp668, Akt3, CN725425, Sulf1, Nudt21, Klc2, Mycbp2, Map3k1, Rpe, Atp5pf, Kcnn3, Tfeb, Cartpt, Peli1, Eml6, Tspan5, Snrnp200,
Pef1, Litaf, Kif5c, Taco1, Six2, Amn1, Mia2, Shld1, Tmem198, Smad7, Senp8, Emx2, Pum3, Galnt2, Mphosph10, Fam151b, Zfp511, Ndufaf1, Cdkn2b, Etv6, Yipf2, Amacr, Rnf149, Pdss1, Stx12,
Pcnx2, Suds3, Ago2, Dcakd, Pbld1, Zfp715, Mrpl48, Mtg1, Luc7l2, Slc36a1, Llgl2, Zfp532, Yju2, Ctnna1, Bard1, Suco, Xkr4, Nrdc, Trmt1l, Calcoco2, Ppp4r3b, Pop7, Rpl38, Vldlr, Hipk2,
Dlst, Mfsd11, Mnat1, Pes1, Dennd6a, Zc3h11a, Nkapd1, Trp53bp1, Colec12, Champ1, Slc33a1, Ska3, Plpbp, Dclre1b, Mme, Eif4g2, Rab5c, Itga2b, Tppp, Lhx9, Styx, Tbc1d7, Zfp263, Thoc6, Nrp2,
Hps3, Apbb1ip, Cltc, Rph3a, Tlnrd1, Tmcc1, Desi2, Syce2, Aifm2, Syngr1, Mtmr10, Abcb8, Pax3, Nfkbib, Inpp5b, Pkib, Nr4a2, Wdr46, Vps52, Dpagt1, Zfp617, Srpk2, Tdrd12, Frat1, Mybl2,
Disp1, Zfand3, Rmp64, Vkorc1, Atf6b, Vash1, Fam241b, Cep120, Hic1, Nicn1, Flot1, Tgfbr2, Ppib, Hoxa9, Mymx, Hnrnpf, Fam181b, Large1, Prss52, Slc4a8, Chpt1, Naa20, Ing3, Wscd2, Csnk2b,
Pax7, Laptm4b, Rbl2, Ranbp1, Gnas, Zdhhc14, Gtf2b, Kcnb1, Ccdc150, Commd10, Sowahb, Marchf4, Mt-Cyb, Syndig1, Zfp790, Tubb4b, Ctsb, Cog2, Zfp623, Osbp2, Nr1d1, Cfap97d1, Sco1, Sp9, Gaa,
Sav1, Ctps1, Ptpn14, Taok3, Tmem203, Etnk2, Anpep, Parp6, Cbx2, Tfap4, Med18, Arfgap3, Arl6ip4, Bcl7c, Fto, Ap3s2, Sspo, Aarsd1, H2-Aa, Herc3, Slc25a11, Vps33b, Map4k5, 4933427D14Rik, Klhdc1,
Piezo2, Ift20, Gfra2, Mrpl18, Cdc16, Pgghg, Diablo, Fbxo38, Bcl11a, Phf21b, Spry2, A930004D18Rik, Maf1, Irf3, Cep152, Mrps15, Mocs3, Polr1d, Lingo1, Thap3, Ndufs8, Apbb3, Bbs5, Ccnb2, Psmd12,
Khdrbs1, Skida1, Afdn, Rab3gap1, Slc52a3, Ilk, Bmpr1b, Odr4, Irak2, Csrnp2, Fam163b, Tbx5, U2surp, Hoxd3, Sh3bgrl2, Pard3, Stk3, Zmiz1, Abraxas1, Atp2a3, Nudt3, Mcl1, Adamts18, Tuba1b, Uaca,
Atxn1, Eapp, Odc1, Rtel1, Ppp6c, Tex14, Chuk, Lin7b, Prnp, Psen1, Paip2b, Ecd, Adgrb1, Atp2a2, Slc43a2, Maml1, Susd4, Shank3, Rps18, Rrp15, Mrps21, Fbxo33, Cdkn2a, Ddx56, Ganab,
Prcc, Rbmxl2, Ankrd17, Zbtb11, Fbxo30, Rpl41, Zzz3, Ccpg1, Mysm1, Trmt10c, Plod3, Chmp2a, Btbd6, Pnrc2, H2-T10, Snx18, Ppm1a, Mis18bp1, Zswim6, Nt5m, Fundc1, Dap3, Retsat, Acsl3, Rasa4,
Tbc1d24, Gadd45a, Skic8, AU040320, Khk, Snx1, Erp44, Gng8, Ascc2, Rars2, Mars1, Atrx, Hnrnph1, Tgfbr1, Rsrp1, Pcyt1a, Pus1, Haus5, Mbd3, Sall3, Cstf2t, Nanos1, Pfdn5, Sp1, Smim13,
Eif3g, Dcaf10, Arid1a, Rad18, Tmem230, Snrpe, Taf4, Sec61a2, Mrpl11, Dlx1, Efcab14, Pgk1, Phax, Acyp1, Nup85, Mcrs1, Ndufs2, Numbl, Calb1, Smim19, Nell1, Septin2, Ggt1, Nbr1, Pcif1,
Dhx9, Ciz1, Pxdc1, Kdm5b, Zfp672, Brd7, Chchd3, Eif3m, Pbld2, Col4a2, Abhd6, Ube2c, Ube2e3, Tmem107, Map3k20, Limk2, Dnajc19, Ecel1, Nsfl1c, Dstyk, Pbx3, Vegfc, Grid1, Pcid2, Crtc2,
Rps15
